# focal segmental glomerulosclerosis 3

Organism: Homo sapiens
Source: Alliance of Genome Resources disease annotations
Evidence codes: IAGP association of genotype and phenotype; IEA electronic annotation

A focal segmental glomerulosclerosis that has material basis in loss of function mutation in the CD2AP gene on chromosome 6p12.3.

Associated genes (1):
- CD2AP (CD2 associated protein): implicated, IAGP | implicated via orthology, IEA based on Cd2ap (Mmu)

Identifier: DOID:0112245
Synonyms: CD2AP-related condition; FSGS3
Parent terms: is a autosomal genetic disease; is a focal segmental glomerulosclerosis
